Organism: Caenorhabditis elegans
Source: Alliance of Genome Resources disease annotations
Evidence codes: IEA electronic annotation

Associated genes (6):
- ifa-1 (Intermediate filament protein A;Intermediate filament protein ifa-1): implicated via orthology, IEA based on LMNA (Hsa)
- ifa-3 (Intermediate filament protein ifa-3): implicated via orthology, IEA based on LMNA (Hsa)
- ifb-2 (Intermediate filament protein ifb-2): implicated via orthology, IEA based on LMNA (Hsa)
- ifc-1 (Intermediate filament protein ifc-1): implicated via orthology, IEA based on LMNA (Hsa)
- lmn-1 (Lamin-1): implicated via orthology, IEA based on LMNA (Hsa)
- mua-6 (Intermediate filament protein ifa-2): implicated via orthology, IEA based on LMNA (Hsa)

Disease: restrictive dermopathy 2
A restrictive dermopathy that has material basis in heterozygous mutation in the LMNA gene on chromosome 1q22.
Identifier: DOID:0070370
Synonyms: lethal restrictive dermopathy 2; RSDM2
Parent terms: is a restrictive dermopathy
